Organism: Homo sapiens
Source: Enrichr library DisGeNET
Set type: genes associated with a disease
Resource: https://www.disgenet.org

Genes (54):
- OLIG2 (oligodendrocyte transcription factor 2)
- PRSS55 (serine protease 55)
- C9orf72 (C9orf72-SMCR8 complex subunit)
- NME1 (NME/NM23 nucleoside diphosphate kinase 1)
- SLC2A1 (solute carrier family 2 member 1)
- DCX (doublecortin)
- MAP3K12 (mitogen-activated protein kinase kinase kinase 12)
- CRISP2 (cysteine rich secretory protein 2)
- ERBB3 (erb-b2 receptor tyrosine kinase 3)
- SYP (synaptophysin)
- EDN3 (endothelin 3)
- SPZ1 (spermatogenic leucine zipper 1)
- RET (ret proto-oncogene)
- ALK (ALK receptor tyrosine kinase)
- VTN (vitronectin)
- NTRK2 (neurotrophic receptor tyrosine kinase 2)
- LGALS13 (galectin 13)
- DLK1 (delta like non-canonical Notch ligand 1)
- SST (somatostatin)
- CD44 (CD44 molecule (IN blood group))
- ASCL1 (achaete-scute family bHLH transcription factor 1)
- GDNF (glial cell derived neurotrophic factor)
- VIP (vasoactive intestinal peptide)
- DKK3 (dickkopf Wnt signaling pathway inhibitor 3)
- LGALS3 (galectin 3)
- HIC1 (HIC ZBTB transcriptional repressor 1)
- PDPN (podoplanin)
- GFAP (glial fibrillary acidic protein)
- CCND1 (cyclin D1)
- S100B (S100 calcium binding protein B)
- NCAM1 (neural cell adhesion molecule 1)
- BDNF (brain derived neurotrophic factor)
- PHOX2B (paired like homeobox 2B)
- VEGFD (vascular endothelial growth factor D)
- HEY1 (hes related family bHLH transcription factor with YRPW motif 1)
- LGALS16 (galectin 16)
- NTRK1 (neurotrophic receptor tyrosine kinase 1)
- SERPINF1 (serpin family F member 1)
- PBX1 (PBX homeobox 1)
- S100A1 (S100 calcium binding protein A1)
- VEGFC (vascular endothelial growth factor C)
- PTEN (phosphatase and tensin homolog)
- SDHC (succinate dehydrogenase complex subunit C)
- TARDBP (TAR DNA binding protein)
- NOTCH3 (notch receptor 3)
- GAL (galanin and GMAP prepropeptide)
- THBS1 (thrombospondin 1)
- FLT4 (fms related receptor tyrosine kinase 4)
- DAPK3 (death associated protein kinase 3)
- PTHLH (parathyroid hormone like hormone)
- MSX1 (msh homeobox 1)
- PRDM2 (PR/SET domain 2)
- VEGFA (vascular endothelial growth factor A)
- MYCN (MYCN proto-oncogene, bHLH transcription factor)

Gene set: Ganglioneuroma
